Organism: Mus musculus
Source: Gene Ontology annotations
Aspect: molecular function
Evidence codes: IBA biological aspect of ancestor; IMP mutant phenotype; ISO sequence orthology

Genes annotated directly (2):
- Gpihbp1 (GPI-anchored HDL-binding protein 1): enables, IMP PMID:17403372; IBA; ISO
- Lipc (lipase C, hepatic type): enables, ISO

GO term: chylomicron binding
Binding to a chylomicron, a large lipoprotein particle (diameter 75-1200 nm) composed of a central core of triglycerides and cholesterol surrounded by a protein-phospholipid coating. The proteins include one molecule of apolipoprotein B-48 and may include a variety of apolipoproteins, including APOAs, APOCs and APOE.
Identifier: GO:0035478
Parent terms: is a lipoprotein particle binding
